Gene list: Esophagus - Gastroesophageal Junction Female 60-69
Species: Homo sapiens
Database: Enrichr library GTEx Tissues V8 2023
Set type: genes expressed above or below average in a tissue or tissue sample
Resource: https://gtexportal.org/home/

Up-regulated or higher (19):
- ANTXR2 (ANTXR cell adhesion molecule 2)
- CACNB2 (calcium voltage-gated channel auxiliary subunit beta 2)
- COL4A5 (collagen type IV alpha 5 chain)
- COL4A6 (collagen type IV alpha 6 chain)
- DEFB124 (defensin beta 124)
- FGL2 (fibrinogen like 2)
- FOXF2 (forkhead box F2)
- HOXA4 (homeobox A4)
- HOXB4 (homeobox B4)
- KCNMB1 (potassium calcium-activated channel subfamily M regulatory beta subunit 1)
- MAMDC2 (MAM domain containing 2)
- MYOC (myocilin)
- NKX6-1 (NK6 homeobox 1)
- NRP2 (neuropilin 2)
- P2RX2 (purinergic receptor P2X 2)
- SEMA3A (semaphorin 3A)
- SEMA3E (semaphorin 3E)
- SHISA3 (shisa family member 3)
- SYNM (synemin)
